# Peyronie's disease

Organism: Rattus norvegicus
Source: Rat Genome Database disease ontology annotations
Evidence codes: IMP mutant phenotype; ISO sequence orthology

A condition characterized by hardening of the PENIS due to the formation of fibrous plaques on the dorsolateral aspect of the PENIS, usually involving the membrane (tunica albuginea) surrounding the erectile tissue (corpus cavernosum penis). This may eventually cause a painful deformity of the shaft or constriction of the urethra, or both.

Genes annotated directly (2):
- Hdac2 (histone deacetylase 2): IMP PMID:24841412
- Tgfb1 (transforming growth factor, beta 1): ISO from CTD PMID:14996430

Identifier: DOID:8616
Synonyms: fibrous cavernitides; fibrous cavernitis; induratio penis plastica; Penile Fibromatosis; penile induration; Peyronie's fibromatosis
Parent terms: is a penile disease; is a connective tissue disease
